Organism: Caenorhabditis elegans
Source: WormBase anatomy annotations

Genes expressed here (68):
- paqr-2 (Adiponectin receptor protein): WBPaper00039827
- lite-1 (High-energy light unresponsive protein 1): WBPaper00032087; WBPaper00046411 | enriched, WBPaper00061651; WBPaper00065841
- srb-16 (Serpentine receptor class beta-16): WBPaper00053510 | enriched, WBPaper00065841
- lin-41 (Protein lin-41): WBPaper00061922
- igcm-2 (B-cell receptor CD22-like)
- daf-4 (Cell surface receptor daf-4;Serine/threonine-protein kinase receptor;receptor protein serine/threonine kinase): WBPaper00004282
- fax-1 (Nuclear hormone receptor family member fax-1): uncertain, WBPaper00003941
- nmgp-1 (Neuronal Membrane GlycoProtein): WBPaper00062210
- acr-5 (Acetylcholine receptor subunit alpha-type acr-5): WBPaper00060815
- ubc-1 (Ubiquitin-conjugating enzyme E2 1): WBPaper00006525 | enriched, WBPaper00061340
- F56A8.3 (Disease resistance R13L4/SHOC-2-like LRR domain-containing protein;uncharacterized protein): WBPaper00044287
- sre-30 (Serpentine receptor class epsilon-30): WBPaper00006525 | uncertain, WBPaper00053510
- unc-47 (Vesicular GABA transporter): WBPaper00005633; WBPaper00050266 | enriched, WBPaper00061340
- vab-15 (Homeobox protein vab-15): WBPaper00029055; WBPaper00060123 | enriched, WBPaper00061340; WBPaper00061651; WBPaper00065841
- srd-32 (Serpentine receptor class delta-32): WBPaper00053510 | enriched, WBPaper00065841
- srz-13 (Serpentine Receptor, class Z): WBPaper00006525; WBPaper00053510
- grl-6 (Ground-like domain-containing protein): WBPaper00028754
- hlh-29 (BHLH domain-containing protein): WBPaper00029063
- lev-8 (AcetylCholine Receptor): WBPaper00025035
- lim-6 (LIM/homeobox protein lim-6): WBPaper00003509; WBPaper00053172; WBPaper00060123; 1 more | enriched, WBPaper00061340; WBPaper00061651; WBPaper00065841
- pdf-2 (Pigment dispersing factor homolog pdf-2): WBPaper00035124 | enriched, WBPaper00061651; WBPaper00065841
- ceh-14 (LIM/homeobox protein ceh-14): WBPaper00003981; WBPaper00042307; WBPaper00060123; 1 more
- coq-8 (Atypical kinase coq-8, mitochondrial): WBPaper00027036
- unc-6 (Netrin unc-6): WBPaper00002378 | enriched, WBPaper00061340
- flp-5 (GAKFIRF-amide): WBPaper00024197; WBPaper00050713 | enriched, WBPaper00061340; WBPaper00061651; WBPaper00065841
- sra-11 (Serpentine receptor class alpha-11): WBPaper00024232; WBPaper00053510 | enriched, WBPaper00065841
- unc-42 (Homeobox protein unc-42): WBPaper00003555
- gcy-1 (Receptor-type guanylate cyclase gcy-1): WBPaper00027174
- nhr-22 (Nuclear hormone receptor family member nhr-22): WBPaper00006194
- ser-4 (G-protein coupled receptors family 1 profile domain-containing protein): enriched, WBPaper00061340 | uncertain, WBPaper00006180
- gpa-3 (Guanine nucleotide-binding protein alpha-3 subunit): WBPaper00002707; WBPaper00060815 | enriched, WBPaper00065841
- flp-6 (QQDSEVEREMM): WBPaper00024197; WBPaper00060815
- gcy-2 (pseudo): WBPaper00027174; WBPaper00060815
- mec-1 (BPTI/Kunitz inhibitor domain-containing protein;CRE-MEC-1 protein;Papilin): WBPaper00024622 | enriched, WBPaper00061340; WBPaper00065841
- zig-5 (Zwei Ig domain protein zig-5): WBPaper00005064 | enriched, WBPaper00061340; WBPaper00061651; WBPaper00065841
- pnc-1 (nicotinamidase): WBPaper00045161
- hasp-1 (non-specific serine/threonine protein kinase): WBPaper00006194
- sqr-1 (G-protein coupled receptors family 1 profile domain-containing protein;Putative G-protein coupled receptor F59B2.13): WBPaper00005633 | enriched, WBPaper00065841
- ser-1 (G-protein coupled receptors family 1 profile domain-containing protein): WBPaper00025145; WBPaper00028900; WBPaper00029300
- gpa-2 (Guanine nucleotide-binding protein alpha-2 subunit): WBPaper00002707; WBPaper00005633 | enriched, WBPaper00061340; WBPaper00061651; WBPaper00065841
- pha-4 (Defective pharyngeal development protein 4): WBPaper00031983
- flp-20 (FMRF-Like Peptide): uncertain, WBPaper00024197
- homt-1 (Alpha N-terminal protein methyltransferase 1): WBPaper00030770 | enriched, WBPaper00065841
- pdf-1 (Pigment dispersing factor homolog pdf-1): WBPaper00035124; WBPaper00041718; WBPaper00060815 | enriched, WBPaper00061340; WBPaper00061651; WBPaper00065841
- zag-1 (Zinc finger E-box-binding homeobox protein zag-1): WBPaper00055360; WBPaper00060123
- sre-22 (Serpentine Receptor, class E (Epsilon)): enriched, WBPaper00061651; WBPaper00065841 | uncertain, WBPaper00053510
- syg-2 (Nephrin;Synaptogenesis protein syg-2): WBPaper00033047
- dkf-1 (Serine/threonine-protein kinase dkf-1): WBPaper00027322
- nlp-14 (Neuropeptide-Like Protein): WBPaper00042229
- daf-1 (Cell surface receptor daf-1): WBPaper00004282
- lgc-35 (Gamma-aminobutyric acid receptor subunit beta): WBPaper00046442 | enriched, WBPaper00065841
- cam-1 (Tyrosine-protein kinase receptor cam-1): WBPaper00003851; WBPaper00053172
- xrn-2 (5'-3' exoribonuclease 2 homolog): WBPaper00026763
- rig-3 (Neuronal immunoglobulin domain-containing protein rig-3)
- mir-234 (ncRNA): WBPaper00056892
- pin-2 (LIM domain-containing protein pin-2): WBPaper00005633
- srab-4 (Serpentine Receptor, class AB (Class A-like)): WBPaper00024667
- scd-2 (ALK tyrosine kinase receptor homolog scd-2): WBPaper00006525 | enriched, WBPaper00065841
- tba-2 (Tubulin alpha-2 chain): WBPaper00001859
- C15C8.4 (Alpha-2-macroglobulin RAP C-terminal domain-containing protein): WBPaper00044287; WBPaper00060815
- dop-5 (G-protein coupled receptors family 1 profile domain-containing protein): WBPaper00050525 | enriched, WBPaper00061340
- ser-2 (G-protein coupled receptors family 1 profile domain-containing protein;Tyramine receptor Ser-2): WBPaper00006180
- rgs-8.1 (RGS domain-containing protein): WBPaper00053550
- enu-3.1 (ENhancer of Uncoordination): uncertain, WBPaper00038105
- gcy-14 (Receptor-type guanylate cyclase gcy-14): WBPaper00027174
- pxf-1 (Rap guanine nucleotide exchange factor;Rap guanine nucleotide exchange factor 2): WBPaper00024891
- gcy-3 (Guanylate cyclase;Receptor-type guanylate cyclase gcy-3): WBPaper00027174
- oig-3 (Ig-like domain-containing protein)

Genes expressed here: WBPaper00006525 (16):
ZK792.1, alh-1, R144.11, C35D10.12, ced-4, srab-23, tmed-4, srsx-30, R02E12.4, sre-11, grd-6, cox-11, tyra-3, let-2, ceh-51, cyp-14A3

Genes expressed here: WBPaper00005064 (5):
zig-8, zig-2, zig-1, zig-4, zig-3

Genes expressed here: WBPaper00034741 (7):
- che-7 (Innexin)
- inx-17 (Innexin-17)
- inx-18 (Innexin)
- inx-3 (Innexin-3)
- inx-7 (Innexin;Innexin-7)
- unc-7 (Innexin;Innexin unc-7)
- unc-9 (Innexin;Innexin unc-9)

Genes expressed here: WBPaper00045617 (6):
daf-28, ins-26, ins-3, ins-4, ins-5, ins-6

Genes expressed here: WBPaper00053510 (30):
srz-104, srj-5, srh-11, srj-27, srr-7, srz-102, srg-4, str-236, srxa-7, sri-36, str-143, srbc-52, sru-48, srsx-12, sre-52, srsx-38, sri-12, srx-10, srz-54, str-178, srj-38, str-249, str-250, srj-20, str-31,
srz-27, srr-8, srx-17, srg-39, str-247

Genes expressed here: WBPaper00060123 (14):
- ceh-100 (Homeobox domain-containing protein)
- ceh-21 (Homeobox protein ceh-21)
- ceh-30 (Homeobox protein ceh-30)
- ceh-38 (Homeobox protein ceh-38;One cut domain family member)
- ceh-39 (Homeobox protein ceh-39)
- ceh-41 (Homeobox domain-containing protein)
- ceh-44 (Homeobox protein cut-like ceh-44)
- ceh-48 (One cut domain family member)
- ceh-58 (Homeobox domain-containing protein)
- ceh-74 (Homeobox domain-containing protein)
- ceh-82 (Homeobox domain-containing protein)
- ceh-88 (Homeobox domain-containing protein)
- ceh-89 (Homeodomain-only protein)
- irx-1 (Putative iroquois-class homeodomain protein irx-1)

Genes expressed here: enriched, WBPaper00061340 (222):
unc-17, rgs-6, mab-5, Y97E10C.1, nhr-15, plc-1, Y82E9BL.5, glb-17, srab-12, R74.8, C10C5.4, nssp-17, F59A6.10, acr-12, R10E11.5, F57B7.2, scl-2, unc-108, mfsd-6, cest-17, tes-1, F10E7.9, nlp-99, pes-7, nlp-15,
snt-3, tofu-2, cha-1, ptrn-1, F23H11.7, snn-1, pas-6, ZK287.1, R08D7.5, mbr-1, unc-3, B0416.3, oig-1, cccp-1, T14B4.8, odd-2, M03E7.1, F13C5.1, apt-9, F54D1.6, F46C5.4, W09H1.3, ZK1010.8, fozi-1, Y6G8.16,
ocr-3, nhr-95, Y39B6A.7, epg-5, sem-4, C23F12.3, mek-1, ZK1073.2, F14H3.5, mihp-1, T23F2.3, egl-21, F15G9.1, Y75B12B.3, mod-1, bltp-3B, unc-10, vmo-1, brap-2, F14B8.6, ZC581.10, nlp-7, ndx-8, nssp-70, K01A2.10,
C50B8.4, tpra-1, Y57G11C.22, F16F9.1, F53B1.8, ags-3, R11A5.3, lgc-57, nssp-15, nlp-13, ncs-1, cab-1, lin-31, ric-4, ntr-1, C38D4.7, nlp-9, unc-4, Y119C1B.3, nlp-43, his-37, C04E7.5, C54G6.3, glb-30, ZC581.3,
F49A5.10, F32D8.15, wshc-2, thn-4, cutl-16, nssp-60, T18D3.6, unc-1, F22D6.8, ipp-5, Y51H4A.1, Y113G7B.27, T25B6.5, W02C12.2, H39E23.2, F48E3.2, hot-3, F16B4.7, pgal-1, gpc-2, glna-3, R12B2.8, Y40B10A.9, F46C5.7, AH9.1,
T10B5.4, sipa-1, C37C3.17, T20B3.14, W07A12.8, F53A2.9, his-41, F34H10.4, cah-3, tag-180, hmit-1.3, ncs-6, C24A8.6, T01C1.4, ipgm-1, pde-3, M176.5, dve-1, daf-38, F08D12.12, glb-2, tab-1, lis-1, pkc-2, unc-25,
F35H12.6, T28D9.1, unc-103, pdl-1, F15D3.9, cdka-1, F46C5.2, snt-5, ZK930.4, nlp-55, cutl-15, F28E10.1, C18D4.6, T12G3.4, nssp-73, F54G2.1, K07C11.7, K01D12.15, rnp-9, mom-2, F40G9.14, F09C6.11, F47E1.4, Y51H7C.3, T04C9.1,
T08H10.3, Y54E5A.2, W02H3.3, C34C12.9, F43C9.1, jip-1, Y22D7AR.3, C06E7.2, spig-12, Y7A5A.2, mbl-1, dma-1, B0393.5, F14B8.5, T14G11.1, ftt-2, VM106R.1, F55D12.5, jnk-1, unc-30, glb-23, fox-1, F20A1.2, arrd-17, H35B03.1,
Y54E10BL.3, hlh-14, F09G8.5, H03G16.5, elo-8, nlp-12, grsp-2, C03H5.6, pcdr-1, npr-29, bath-28, trpa-2, rib-1, F45E1.1, inx-10, R05G6.10, tpan-1, ceh-63, sptf-2, unc-46, W09D6.1, glb-7

Genes expressed here: enriched, WBPaper00061340; WBPaper00061651 (21):
- mcp-1 (GDP-D-glucose phosphorylase 1)
- daf-16 (Forkhead box protein O)
- ubh-1 (Ubiquitin carboxyl-terminal hydrolase)
- odr-2 (Homolog of Odr-2 (Two);Protein quiver;Protein sleepless)
- K02F2.5 (Conserved secreted protein)
- C10C5.3 (N-acyl-aliphatic-L-amino acid amidohydrolase)
- rgs-2 (RGS domain-containing protein;Regulator of G-protein signaling rgs-2)
- K10C9.1 (Neuropeptide-Like Protein)
- casy-1 (Calsyntenin C-terminal domain-containing protein;Secreted calsyntenin-1)
- lurp-1 (UPAR/Ly6 domain-containing protein)
- anat-1 (N-acetyltransferase domain-containing protein)
- T02E9.5 (uncharacterized protein)
- T19C3.3 (uncharacterized protein)
- pghm-1 (putative peptidylglycine alpha-hydroxylating monooxygenase 1)
- egl-3 (Neuroendocrine convertase 2)
- rcan-1 (Calcipressin-like protein)
- nrsn-1 (uncharacterized protein)
- F43C9.2 (Calmodulin;EF-hand domain-containing protein)
- sbt-1 (Neuroendocrine protein 7B2)
- ptb-1 (RRM domain-containing protein)
- C34D1.4 (Alpha/beta hydrolase)

Genes expressed here: enriched, WBPaper00061340; WBPaper00061651; WBPaper00065841 (23):
C17H11.1, C27H5.6, C34E7.3, egl-47, glb-9, gplb-1, nlp-10, nlp-101, nlp-40, nlp-59, nlp-8, nssp-10, nssp-46, nssp-53, nssp-64, R13H7.2, shw-1, sre-23, srx-45, T04A8.18, unc-104, vab-23, ZK816.1

Genes expressed here: enriched, WBPaper00061340; WBPaper00065841 (22):
- odr-3 (Guanine nucleotide-binding protein alpha-17 subunit)
- C10C5.5 (N-acyl-aliphatic-L-amino acid amidohydrolase)
- F57C9.6 (G-protein coupled receptors family 1 profile domain-containing protein)
- Y55B1BR.6 (Ovule protein)
- C40H1.8 (Fungal lipase-type domain-containing protein)
- C09F5.3 (Putative zinc finger protein C09F5.3)
- srsx-17 (G-protein coupled receptors family 1 profile domain-containing protein)
- Y62H9A.13 (uncharacterized protein)
- clc-27 (G_PROTEIN_RECEP_F1_2 domain-containing protein)
- pal-1 (Homeobox protein pal-1)
- F22E12.3 (ShKT domain-containing protein)
- npr-17 (putative G-protein coupled receptor C06G4.5)
- srd-33 (Serpentine receptor class delta-33)
- sprr-2 (Sex peptide receptor-related protein 2)
- F43G6.4 (uncharacterized protein)
- npr-24 (G-protein coupled receptors family 1 profile domain-containing protein)
- Y47G6A.15 (DUF148 domain-containing protein)
- F38B6.6 (Protein O-mannosyl-transferase F38B6.6)
- nlp-67 (Neuropeptide-Like Protein)
- ptr-5 (SSD domain-containing protein)
- AH9.4 (putative G-protein coupled receptor AH9.4)
- acr-24 (AcetylCholine Receptor)

Genes expressed here: enriched, WBPaper00061651 (42):
- akt-1 (Serine/threonine-protein kinase akt-1)
- aqp-2 (Aquaporin-9)
- atf-4 (Transcription factor atf-4 homolog)
- C06B3.6 (DUF3444 domain-containing protein)
- C06B3.7 (uncharacterized protein)
- C54G4.5 (uncharacterized protein)
- cyp-33C8 (CYtochrome P450 family)
- egl-4 (cGMP-dependent protein kinase;cGMP-dependent protein kinase egl-4)
- F17C11.4 (OB domain-containing protein)
- F26F12.8 (uncharacterized protein)
- F40B5.2 (Putative metallophosphoesterase F40B5.2)
- F52D10.2 (PID domain-containing protein)
- F55C10.5 (Protein phosphatase 1 regulatory subunit 14B)
- F56F10.2 (F-box domain-containing protein)
- fbxa-24 (DUF38 domain-containing protein)
- flwr-1 (Calcium channel flower)
- gdi-1 (Rab GDP dissociation inhibitor)
- glb-19 (Globin domain-containing protein)
- hlh-30 (Helix-loop-helix protein 30)
- istr-1 (IST1 homolog)
- M01H9.3 (uncharacterized protein)
- mec-12 (Detyrosinated tubulin alpha-3 chain)
- mtpn-1 (ANK_REP_REGION domain-containing protein)
- nssp-13 (Neuropeptide-Like Protein)
- oaz-1 (Ornithine decarboxylase antizyme)
- pkhm-2 (PH domain-containing protein;RUN domain-containing protein)
- plp-1 (Transcriptional activator plp-1)
- ppk-2 (1-phosphatidylinositol-5-phosphate 4-kinase)
- slc-17.2 (putative transporter slc-17.2)
- sucl-1 (Succinate--CoA ligase)
- T19H5.4 (uncharacterized protein)
- tba-1 (Tubulin alpha chain)
- tbb-2 (Tubulin beta-2 chain)
- tmem-184 (Transmembrane protein 184B)
- txt-13 (transcellular chaperone signaling (x)cross tissue)
- unc-44 (AO66 ankyrin;Ankyrin-2;Trans-sialidase;UNC-44;ZU5 domain-containing protein)
- W01C8.5 (DM13 domain-containing protein)
- Y41E3.7 (ACB domain-containing protein;GOLD domain-containing protein;Golgi resident protein GCP60)
- Y43F8B.11 (T20D4.11-like domain-containing protein)
- ZC247.1 (63 kDa sperm flagellar membrane protein)
- ZK131.11 (Neogenin_C domain-containing protein;TORC_N domain-containing protein)
- ZK353.10 (Cell division protein FtsL)

Genes expressed here: enriched, WBPaper00061651; WBPaper00065841 (28):
- F32B4.5 (KCTD8/12/16 H1 domain-containing protein)
- cnc-11 (CaeNaCin (Caenorhabditis bacteriocin))
- cdr-4 (CaDmium Responsive)
- sra-37 (G_PROTEIN_RECEP_F1_2 domain-containing protein)
- nlp-53 (Neuropeptide-Like Protein)
- klp-4 (Kinesin motor domain-containing protein)
- hex-1 (Beta-hexosaminidase A)
- nlp-61 (Neuropeptide-Like Protein)
- T02D1.4 (G-protein coupled receptors family 1 profile domain-containing protein)
- set-18 (Histone-lysine N-methyltransferase set-18)
- nssp-79 (DUF5354 domain-containing protein)
- hsp-16.21 (SHSP domain-containing protein)
- W05E10.5 (GATA zinc finger domain-containing protein 14-like)
- snet-1 (Protein snet-1)
- C10B5.3 (uncharacterized protein)
- nssp-39 (Neuropeptide-Like Protein)
- T10B11.6 (Transmembrane protein 53)
- F28F5.4 (Uroporphyrinogen_deCOase domain-containing protein)
- dgk-5 (Diacylglycerol kinase;Putative diacylglycerol kinase K06A1.6)
- C02B8.3 (DUF5354 domain-containing protein)
- ist-1 (IRS-type PTB domain-containing protein)
- F29B9.5 (Thioredoxin domain-containing protein)
- gst-11 (glutathione transferase)
- spv-1 (F-BAR domain-containing protein;Spermathecal Physiology Variant)
- npr-28 (G-protein coupled receptors family 1 profile domain-containing protein)
- nlp-50 (Neuropeptide-Like Protein)
- Y73B6BL.22 (Nitrogen regulatory IIA protein)
- cat-6 (Protein kinase domain-containing protein)

Genes expressed here: enriched, WBPaper00065841 (109):
- fmi-1 (Cadherin EGF LAG seven-pass G-type receptor fmi-1)
- gly-1 (Core-2/I-Branching enzyme)
- F58A6.2 (uncharacterized protein)
- F49F1.14 (Membrane protein UL56)
- srsx-20 (pseudo)
- F20B6.4 (Envelope glycoprotein UL132)
- clec-86 (C-type lectin domain-containing protein)
- Y47G6A.36 (ncRNA)
- K04C2.7 (Polyprenol reductase)
- H04M03.12 (Ras-associating domain-containing protein)
- W03G11.3 (Putative alpha-L-fucosidase)
- F40A3.7 (G-protein coupled receptors family 1 profile domain-containing protein)
- Y67H2A.9 (pseudo)
- npr-14 (G-protein coupled receptors family 1 profile domain-containing protein)
- siss-1 (EGF-like domain-containing protein)
- gcy-29 (Receptor-type guanylate cyclase gcy-29)
- ZC266.1 (G-protein coupled receptors family 1 profile domain-containing protein)
- npr-4 (G-protein coupled receptors family 1 profile domain-containing protein)
- nlp-41 (Neuropeptide-Like Protein)
- zzz-1 (G-protein coupled receptors family 1 profile domain-containing protein)
- clc-24 (Serpentine receptor class gamma)
- Y43F8B.10 (T20D4.11-like domain-containing protein)
- ZC21.6 (uncharacterized protein)
- sulp-4 (STAS domain-containing protein)
- C10E2.5 (Inner membrane protein)
- Y51B9A.6 (Major facilitator superfamily (MFS) profile domain-containing protein)
- Y55F3BR.10 (INCENP_ARK-bind domain-containing protein)
- K05G3.1 (3'-5' exonuclease domain-containing protein)
- F13H6.5 (G-protein coupled receptors family 1 profile domain-containing protein)
- T21C9.11 (DUF4149 domain-containing protein)
- W10C4.1 (G-protein coupled receptors family 1 profile domain-containing protein)
- F38E9.1 (PLCXc domain-containing protein)
- R07A4.4 (Apple domain-containing protein)
- bra-1 (MYND-type domain-containing protein)
- unc-77 (Sodium leak channel NALCN)
- sra-10 (Serpentine receptor class alpha-10)
- ift-81 (Intraflagellar transport protein 81 homolog)
- C09G5.13 (DUF19 domain-containing protein)
- dgs-1 (G_PROTEIN_RECEP_F1_2 domain-containing protein)
- T14G8.4 (Transformation transcription protein)
- B0294.1 (INSulin related)
- C39B10.1 (G-protein coupled receptors family 1 profile domain-containing protein)
- frpr-4 (G-protein coupled receptors family 1 profile domain-containing protein)
- T28D9.16 (uncharacterized protein)
- npr-6 (G-protein coupled receptors family 1 profile domain-containing protein)
- F23A7.5 (C2H2-type domain-containing protein)
- npr-32 (G-protein coupled receptors family 1 profile domain-containing protein)
- bus-1 (Acyltransferase)
- bgnt-1.2 (B3GNT1, Beta-1,3-N-acetylGucosamiNylTransferase 1, homolog)
- srw-88 (G-protein coupled receptors family 1 profile domain-containing protein)
- pxn-1 (Peroxidasin homolog pxn-1)
- R13H4.7 (G_PROTEIN_RECEP_F1_2 domain-containing protein)
- itm-2 (Integral membrane protein 2)
- C50D2.2 (Cationic amino acid transporter C-terminal domain-containing protein)
- sue-1 (C2 domain-containing protein)
- B0207.10 (uncharacterized protein)
- flp-9 (KPSFVRF-amide 2)
- R13H4.6 (Lon proteolytic domain-containing protein)
- F21C10.6 (CX domain-containing protein)
- F22F4.9 (CC domain-containing protein)
- srsx-8 (G_PROTEIN_RECEP_F1_2 domain-containing protein)
- F56F11.1 (Neuropeptide-Like Protein)
- mtcl-1 (Girdin)
- T02D1.8 (DUF4440 domain-containing protein)
- rgs-4 (RGS domain-containing protein)
- T21B4.15 (Ovule protein)
- frpr-21 (G-protein coupled receptors family 1 profile domain-containing protein)
- ptr-12 (SSD domain-containing protein)
- R02E12.12 (RING-type domain-containing protein)
- srt-53 (Serpentine Receptor, class T)
- linc-141 (ncRNA)
- spe-4 (Presenilin spe-4)
- glb-33 (G-protein coupled receptors family 1 profile domain-containing protein)
- aex-5 (Endoprotease aex-5)
- ZK265.7 (NAM-associated domain-containing protein)
- daf-37 (G-protein coupled receptor daf-37)
- T20D4.11 (T20D4.11-like domain-containing protein)
- nlp-71 (Neuropeptide-Like Protein)
- R07E4.1 (Fibronectin type-III domain-containing protein)
- glb-13 (Globin-related protein glb-13)
- sra-12 (Serpentine receptor class alpha-12)
- K05G3.2 (uncharacterized protein)
- F31B12.3 (uncharacterized protein)
- nhr-277 (Nuclear receptor)
- K07F5.12 (Transmembrane protein 144 homolog)
- Y44A6D.6 (uncharacterized protein)
- npr-8 (G-protein coupled receptors family 1 profile domain-containing protein;putative G-protein coupled receptor npr-8)
- K07F5.8 (Protein-tyrosine phosphatase)
- srv-2 (Serpentine receptor class gamma)
- F22F7.8 (uncharacterized protein)
- C41H7.2 (AT-rich interactive domain-containing protein 2;STI1 domain-containing protein)
- K09H11.6 (MARVEL domain-containing protein)
- acr-19 (AcetylCholine Receptor)
- trp-2 (Transient receptor ion channel domain-containing protein)
- irk-1 (Inward rectifier potassium channel irk-1)
- npr-21 (G-protein coupled receptors family 1 profile domain-containing protein)
- kcnl-1 (Calmodulin-binding domain-containing protein)
- ubc-17 (putative ubiquitin-conjugating enzyme protein 17)
- C05D12.2 (EGF-like domain-containing protein)
- F46F5.16 (Signal peptide containing protein)
- glr-2 (Glutamate receptor 2)
- ssp-10 (Sperm-specific class P protein 10)
- F22E12.1 (BPTI/Kunitz inhibitor domain-containing protein)
- tmc-1 (Transmembrane channel-like protein 1)
- srw-97 (G-protein coupled receptors family 1 profile domain-containing protein)
- Y97E10AR.2 (Gamma-glutamyltransferase)
- R13A5.15 (Serpentine receptor class gamma)
- npr-26 (G-protein coupled receptors family 1 profile domain-containing protein)
- gnrr-4 (G-protein coupled receptors family 1 profile domain-containing protein)

Genes expressed here: uncertain, WBPaper00053510 (18):
- sra-28 (Serpentine receptor class alpha-28)
- srb-7 (pseudo)
- srg-14 (Serpentine receptor class gamma-14)
- srg-31 (Serpentine receptor class gamma-31)
- srh-210 (pseudo)
- srh-241 (Serpentine Receptor, class H)
- srh-266 (Serpentine Receptor, class H)
- srh-4 (Serpentine Receptor, class H)
- srh-5 (Serpentine Receptor, class H)
- srh-62 (Serpentine Receptor, class H)
- srh-71 (Serpentine Receptor, class H)
- sri-39 (Serpentine Receptor, class I)
- sri-62 (Serpentine Receptor, class I)
- srr-2 (Gustatory receptor)
- sru-8 (Serpentine Receptor, class U)
- str-123 (Serpentine receptor class r-10)
- str-233 (Seven TM Receptor)
- str-52 (7TM_GPCR_Srx domain-containing protein)

Structure: PVT
Neuron class of one interneuron, projects along ventral cord to ring.
Identifier: WBbt:0004070
Parent terms: is a interneuron; is a preanal ganglion neuron; is a nerve ring neuron
